Duffy antigen chemokine receptor (ACKR1)
Therapeutic Target Database, successful target

Gene: ACKR1
Synonyms: Plasmodium vivax receptor; GpFy; Glycoprotein D; Fy glycoprotein; Duffy antigen/chemokine receptor; DARC; CD234; ACKR1
Class: GPCR duffy
Function: Atypical chemokine receptor that controls chemokine levels and localization via high-affinity chemokine binding that is uncoupled from classic ligand-driven signal transduction cascades, resulting instead in chemokine sequestration, degradation, or transcytosis. Also known as interceptor (internalizing receptor) or chemokine-scavenging receptor or chemokine decoy receptor. Has a promiscuous chemokine-binding profile, interacting with inflammatory chemokines of both the CXC and the CC subfamilies but not with homeostatic chemokines. Acts as a receptor for chemokines including CCL2, CCL5, CCL7, CCL11, CCL13, CCL14, CCL17, CXCL5, CXCL6, IL8/CXCL8, CXCL11, GRO, RANTES, MCP-1, TARC and also for the malaria parasites P.vivax and P.knowlesi. May regulate chemokine bioavailability and, consequently, leukocyte recruitment through two distinct mechanisms: when expressed in endothelial cells, it sustains the abluminal to luminal transcytosis of tissue-derived chemokines and their subsequent presentation to circulating leukocytes; when expressed in erythrocytes, serves as blood reservoir of cognate chemokines but also as a chemokine sink, buffering potential surges in plasma chemokine levels.

Drugs by highest clinical status
Approved: Chloroquine (modulator)
Phase 2: AQ-13 (modulator)
